microRNA set: GNGT1
Species: Homo sapiens
Database: miEAA, miRTarBase mature

microRNAs (1):
- hsa-miR-335-5p
